# Lewy body core

Organism: Sus scrofa
Source: Gene Ontology annotations
Aspect: cellular component
Evidence codes: IEA electronic annotation

The center portion of a Lewy body. In Parkinson's disease, it contains a matted meshwork of filaments.

Genes annotated directly (2):
- HERPUD1 (homocysteine inducible ER protein with ubiquitin like domain 1): located in, IEA
- ATF4 (activating transcription factor 4): located in, IEA

Identifier: GO:1990037
Parent terms: is a cellular anatomical structure; part of Lewy body
